Organism: Homo sapiens
Source: Enrichr library Virus-Host PPI P-HIPSTer 2020
Set type: human proteins that interact, or are predicted to interact, with a virus or viral protein
Resource: http://phipster.org/

Genes (46):
GSK3B, TRIM28, EP300, SFN, IQUB, MSN, YWHAZ, EPB41L5, UBC, ELAVL1, EPB41, YWHAB, YWHAE, UBD, EZR, APP, ARHGEF4, SRC, YWHAG, SQSTM1, YWHAH, UBB, VCAM1, NEDD8, SF3A1,
SUMO1, ATM, CSNK2A1, BAG6, STAT3, BRCA1, SUMO3, BAG3, SUMO2, YWHAQ, TARS1, RAD23B, TMUB2, HSPA5, GRB2, FN1, ISG15, STAT1, RPS27A, CDK2, PFAS

Gene set: Cowpox virus CPXV086 protein (gene: CPXV086 CDS)
